Organism: Caenorhabditis elegans
Source: Gene Ontology annotations
Aspect: molecular function
Evidence codes: IBA biological aspect of ancestor; IEA electronic annotation

Genes annotated directly (1):
- Y71G12B.10: enables, IEA; IBA

GO term: hydroxymethylglutaryl-CoA lyase activity
Catalysis of the reaction: (S)-3-hydroxy-3-methylglutaryl-CoA = acetoacetate + acetyl-CoA.
Identifier: GO:0004419
Parent terms: is a oxo-acid-lyase activity
